# Suz12

Organism: Mus musculus
Source: miEAA, TransmiR Transcription factors precursor

microRNAs (374):
mmu-mir-7117, mmu-mir-6384, mmu-mir-8097, mmu-mir-879, mmu-mir-669d, mmu-mir-26a-1, mmu-mir-6935, mmu-mir-16-1, mmu-mir-421, mmu-mir-346, mmu-mir-8106, mmu-mir-687, mmu-mir-12186, mmu-mir-466o, mmu-mir-3058, mmu-mir-12205, mmu-mir-135b, mmu-mir-467d, mmu-mir-490, mmu-mir-1947, mmu-mir-351, mmu-mir-466b-8, mmu-mir-8109, mmu-mir-132, mmu-mir-1962,
mmu-mir-669a-2, mmu-mir-669i, mmu-mir-12201, mmu-mir-467a-2, mmu-mir-466f-2, mmu-mir-1b, mmu-mir-17, mmu-mir-196a-1, mmu-mir-9-1, mmu-mir-7236, mmu-mir-7005, mmu-mir-7044, mmu-mir-12203, mmu-mir-1264, mmu-mir-466b-1, mmu-mir-345, mmu-mir-297a-2, mmu-mir-6402, mmu-mir-181c, mmu-mir-326, mmu-mir-669d-2, mmu-mir-466d, mmu-mir-212, mmu-mir-708, mmu-mir-483,
mmu-mir-6387, mmu-mir-195a, mmu-mir-12194, mmu-mir-1298, mmu-mir-6976, mmu-mir-6953, mmu-mir-6405, mmu-mir-129-2, mmu-mir-467a-1, mmu-mir-6929, mmu-mir-188, mmu-mir-7021, mmu-mir-124-1, mmu-mir-1271, mmu-mir-6392, mmu-mir-669b, mmu-mir-34b, mmu-mir-6546, mmu-mir-6236, mmu-mir-466c-3, mmu-mir-5130, mmu-mir-669c, mmu-mir-196b, mmu-mir-6539, mmu-mir-21b,
mmu-mir-574, mmu-mir-1191b, mmu-mir-692-2, mmu-mir-701, mmu-mir-5101, mmu-mir-6896, mmu-mir-5135, mmu-mir-466a, mmu-mir-764, mmu-mir-1911, mmu-mir-5120, mmu-mir-203, mmu-mir-6374, mmu-mir-466b-7, mmu-mir-1190, mmu-mir-1843a, mmu-mir-669a-6, mmu-mir-706, mmu-mir-149, mmu-mir-3095, mmu-mir-692-3, mmu-mir-6538, mmu-mir-3968, mmu-mir-6353, mmu-mir-3075,
mmu-mir-1912, mmu-mir-181d, mmu-mir-152, mmu-mir-375, mmu-mir-3080, mmu-mir-1963, mmu-mir-19a, mmu-mir-669a-7, mmu-mir-3102, mmu-mir-7655, mmu-mir-7118, mmu-mir-3474, mmu-mir-8100, mmu-mir-9-2, mmu-mir-101c, mmu-mir-193a, mmu-mir-455, mmu-mir-669a-12, mmu-mir-128-2, mmu-mir-33, mmu-mir-669o, mmu-mir-694, mmu-mir-5709, mmu-mir-6916, mmu-mir-669g,
mmu-mir-96, mmu-mir-3547, mmu-mir-503, mmu-mir-7061, mmu-mir-182, mmu-mir-7658, mmu-mir-3104, mmu-mir-467a-4, mmu-mir-466g, mmu-mir-3079, mmu-mir-6963, mmu-mir-669a-9, mmu-mir-10b, mmu-mir-6973b, mmu-mir-1901, mmu-mir-9b-3, mmu-mir-3552, mmu-mir-3067, mmu-mir-322, mmu-mir-8095, mmu-mir-5046, mmu-mir-763, mmu-mir-467b, mmu-mir-6901, mmu-mir-1900,
mmu-mir-1199, mmu-mir-6990, mmu-mir-129b, mmu-mir-3091, mmu-mir-669e, mmu-mir-7057, mmu-mir-153, mmu-mir-1231, mmu-mir-876, mmu-mir-7053, mmu-mir-7243, mmu-mir-1948, mmu-mir-1966, mmu-mir-7226, mmu-mir-7047, mmu-mir-3094, mmu-mir-1843b, mmu-mir-6391, mmu-mir-7042, mmu-mir-8111, mmu-mir-466p, mmu-mir-466m, mmu-mir-6939, mmu-mir-378a, mmu-mir-669a-3,
mmu-mir-3093, mmu-mir-8108, mmu-mir-6997, mmu-mir-297c, mmu-mir-7235, mmu-mir-501, mmu-mir-7043, mmu-mir-12197, mmu-mir-466f-1, mmu-mir-19b-1, mmu-mir-5131, mmu-mir-3092, mmu-mir-466b-5, mmu-mir-491, mmu-mir-669m-1, mmu-mir-669f, mmu-mir-6996, mmu-mir-5619, mmu-mir-9-3, mmu-mir-7213, mmu-mir-9b-2, mmu-mir-1895, mmu-mir-147, mmu-mir-3108, mmu-mir-5624,
mmu-mir-466b-2, mmu-mir-7086, mmu-mir-467a-5, mmu-mir-669p-2, mmu-mir-669m-2, mmu-mir-1932, mmu-mir-7050, mmu-mir-1224, mmu-mir-467c, mmu-mir-7674, mmu-mir-1904, mmu-mir-467a-9, mmu-mir-18a, mmu-mir-7659, mmu-mir-7045, mmu-mir-669a-8, mmu-mir-7033, mmu-mir-297a-4, mmu-mir-6991, mmu-mir-488, mmu-mir-7225, mmu-mir-532, mmu-mir-6944, mmu-mir-486a, mmu-mir-1903,
mmu-mir-338, mmu-mir-219b, mmu-mir-5129, mmu-mir-1902, mmu-mir-297b, mmu-mir-3083b, mmu-mir-717, mmu-mir-3473f, mmu-mir-672, mmu-mir-3081, mmu-mir-151, mmu-mir-3103, mmu-mir-1942, mmu-mir-218-2, mmu-mir-1927, mmu-mir-466f-3, mmu-mir-1a-1, mmu-mir-6399, mmu-mir-653, mmu-mir-218-1, mmu-mir-467a-3, mmu-mir-6908, mmu-mir-8116, mmu-mir-10a, mmu-mir-466h,
mmu-mir-1249, mmu-mir-598, mmu-mir-342, mmu-mir-92a-1, mmu-mir-705, mmu-mir-6995, mmu-mir-7025, mmu-mir-449c, mmu-mir-466b-6, mmu-mir-466c-2, mmu-mir-5616, mmu-mir-6906, mmu-mir-139, mmu-mir-6993, mmu-mir-3106, mmu-mir-5126, mmu-mir-448, mmu-mir-6394, mmu-mir-466c-1, mmu-mir-219a-2, mmu-mir-6919, mmu-mir-669a-10, mmu-mir-6241, mmu-mir-804, mmu-mir-669p-1,
mmu-mir-467a-8, mmu-mir-9718, mmu-mir-7023, mmu-mir-7032, mmu-mir-20a, mmu-mir-7239, mmu-mir-340, mmu-mir-669a-1, mmu-mir-449b, mmu-mir-467a-6, mmu-mir-3967, mmu-mir-6934, mmu-mir-6964, mmu-mir-7673, mmu-mir-669h, mmu-mir-12200, mmu-mir-6941, mmu-mir-7231, mmu-mir-466b-3, mmu-mir-1247, mmu-mir-8099-1, mmu-mir-504, mmu-mir-8107, mmu-mir-7093, mmu-mir-449a,
mmu-mir-669l, mmu-mir-6950, mmu-mir-12181, mmu-mir-592, mmu-mir-467a-10, mmu-mir-133a-2, mmu-mir-7677, mmu-mir-374b, mmu-mir-3472, mmu-mir-3473c, mmu-mir-8104, mmu-mir-691, mmu-mir-466q, mmu-mir-7687, mmu-mir-203b, mmu-mir-6369, mmu-mir-1933, mmu-mir-7000, mmu-mir-7056, mmu-mir-489, mmu-mir-362, mmu-mir-330, mmu-mir-500, mmu-mir-6403, mmu-mir-1192,
mmu-mir-331, mmu-mir-466b-4, mmu-mir-3076, mmu-mir-7040, mmu-mir-466n, mmu-mir-3087, mmu-mir-7212, mmu-mir-873a, mmu-mir-3063, mmu-mir-466l, mmu-mir-669a-11, mmu-mir-669j, mmu-mir-183, mmu-mir-124-3, mmu-mir-497a, mmu-mir-15a, mmu-mir-6951, mmu-mir-615, mmu-mir-5710, mmu-mir-6954, mmu-mir-669k, mmu-mir-681, mmu-mir-3109, mmu-mir-9b-1, mmu-mir-34c,
mmu-mir-7041, mmu-mir-383, mmu-mir-7010, mmu-mir-466e, mmu-mir-6977, mmu-mir-124b, mmu-mir-669a-5, mmu-mir-551b, mmu-mir-669a-4, mmu-mir-124-2, mmu-mir-6336, mmu-mir-467e, mmu-mir-297a-3, mmu-mir-137, mmu-mir-935, mmu-mir-193b, mmu-mir-7029, mmu-mir-7240, mmu-mir-486b, mmu-mir-8090, mmu-mir-721, mmu-mir-467a-7, mmu-mir-3078, mmu-mir-7080
